Organism: Homo sapiens
Source: Enrichr library Virus-Host PPI P-HIPSTer 2020
Set type: human proteins that interact, or are predicted to interact, with a virus or viral protein
Resource: http://phipster.org/

Genes (21):
UBD, SRC, BRCA1, CTSD, RBM8A, ARHGEF4, FN1, CSNK2A1, STAT3, STAT1, PFAS, TP53, SUMO2, HNRNPA3, LARP7, CTNNB1, ELAVL1, APP, CD8A, GRB2, B2M

Gene list: Human mastadenovirus F control protein E4orf3 (gene: E4)
